Organism: Homo sapiens
Source: ChIP-Atlas target genes
Method: ChIP-seq peaks within 1 kb of the transcription start site, averaged over public experiments; at most 1,000 genes are listed

Genes ranked by mean peak score (43):
- RPS29 (ribosomal protein S29)
- USP17L5 (ubiquitin specific peptidase 17 like family member 5)
- USP17L30 (ubiquitin specific peptidase 17 like family member 30)
- USP17L29 (ubiquitin specific peptidase 17 like family member 29)
- USP17L28 (ubiquitin specific peptidase 17 like family member 28)
- USP17L27 (ubiquitin specific peptidase 17 like family member 27)
- USP17L26 (ubiquitin specific peptidase 17 like family member 26)
- USP17L25 (ubiquitin specific peptidase 17 like family member 25)
- USP17L24 (ubiquitin specific peptidase 17 like family member 24)
- PTGS2 (prostaglandin-endoperoxide synthase 2)
- TP53 (tumor protein p53)
- MYC (MYC proto-oncogene, bHLH transcription factor)
- OCLN (occludin)
- SPHK1 (sphingosine kinase 1)
- CSF2 (colony stimulating factor 2)
- FOXO1 (forkhead box O1)
- THBS1 (thrombospondin 1)
- IGF1R (insulin like growth factor 1 receptor)
- SCN5A (sodium voltage-gated channel alpha subunit 5)
- AKT1 (AKT serine/threonine kinase 1)
- MAP2K1 (mitogen-activated protein kinase kinase 1)
- ZEB2 (zinc finger E-box binding homeobox 2)
- WEE1 (WEE1 G2 checkpoint kinase)
- SIRT1 (sirtuin 1)
- S1PR3 (sphingosine-1-phosphate receptor 3)
- IL18 (interleukin 18)
- HSPA2 (heat shock protein family A (Hsp70) member 2)
- ERBB2 (erb-b2 receptor tyrosine kinase 2)
- CD83 (CD83 molecule)
- BCL2L1 (BCL2 like 1)
- CIRBP (cold inducible RNA binding protein)
- WNT5A (Wnt family member 5A)
- FOXP2 (forkhead box P2)
- DEPDC1 (DEP domain containing 1)
- ACTB (actin beta)
- TNF (tumor necrosis factor)
- VEGFA (vascular endothelial growth factor A)
- IL3 (interleukin 3)
- DNMT3B (DNA methyltransferase 3 beta)
- CDH1 (cadherin 1)
- CCL5 (C-C motif chemokine ligand 5)
- AGTR1 (angiotensin II receptor type 1)
- MSI1 (musashi RNA binding protein 1)

Factor: ELAVL1 (ELAV like RNA binding protein 1)
